Congenital mumps
Homo sapiens, Enrichr library Rare Diseases AutoRIF Gene Lists

Set type: genes associated with a disease
Resource: https://amp.pharm.mssm.edu/geneshot/

Genes (23):
ABO, ANG, ASL, BOLL, CCL14, CD4, CFP, DPT, FOXP2, HTT, IL6, IMMP2L, KIT, MECP2, MIF, PIP, POLE, RELN, SACS, SRI, ST7, TES, UBE3A
